# B cell affinity maturation

Organism: Macaca mulatta
Source: Gene Ontology annotations
Aspect: biological process
Evidence codes: IEA electronic annotation

The process in which B cells produce antibodies with increased antigen affinity. This is accomplished by somatic hypermutation and selection for B cells which produce higher affinity antibodies to antigen.

Genes annotated directly (1):
- TRAF3IP2 (TRAF3 interacting protein 2): involved in, IEA

Identifier: GO:0002344
Synonyms: B lymphocyte affinity maturation; B-cell affinity maturation; B-lymphocyte affinity maturation
Parent terms: is a peripheral B cell selection; part of immunoglobulin production involved in immunoglobulin-mediated immune response
